Organism: Homo sapiens
Source: Enrichr library PhenGenI Association 2021
Set type: genes mapped to variants associated with a trait
Resource: https://www.ncbi.nlm.nih.gov/gap/phegeni

Genes (17):
ADAMTS9-AS2, C5orf67, COBLL1, DACT2, EEF1A1P35, GAPDHP57, KRT18P54, LINC01512, MIR5000, MIR5702, NYAP2, PPARG, RIMKLBP2, SMOC2, TSEN2, VEGFA, ZC3H11B

Gene set: Sex Characteristics
